# Oxygen-Induced Retinopathy

Organism: Rattus norvegicus
Source: Rat Genome Database disease ontology annotations
Evidence codes: IDA direct assay; IEP expression pattern; IMP mutant phenotype; ISO sequence orthology

A noninflammatory disorder of the retina, involving neuronal damage induced by hypoxic conditions, that is a widely used animal model of retinopathy of prematurity (ROP).

Genes annotated directly (37):
- Ghrl (ghrelin and obestatin prepropeptide): IEP PMID:21642627
- Csnk2a1 (casein kinase 2 alpha 1): ISO PMID:16651637
- Faslg (Fas ligand): ISO PMID:17102953
- Il1b (interleukin 1 beta): ameliorates, ISO PMID:35445044
- Fas (Fas cell surface death receptor): ISO PMID:17102953
- Mapk8 (mitogen-activated protein kinase 8): ISO PMID:19433784
- Ghsr (growth hormone secretagogue receptor): treatment, IMP PMID:21642627
- Serpine1 (serpin family E member 1): ISO PMID:19443721 | severity, ISO PMID:19443721 | treatment, IEP PMID:11133880
- Ptger3 (prostaglandin E receptor 3): IEP PMID:12821538
- Pparg (peroxisome proliferator-activated receptor gamma): ISO PMID:18806296
- Igf1 (insulin-like growth factor 1): IEP PMID:18344903
- Stat3 (signal transducer and activator of transcription 3): ISO PMID:16303927
- Bcl2 (BCL2, apoptosis regulator): ameliorates, ISO PMID:35445044
- Mir145 (microRNA 145): ameliorates, ISO PMID:35445044
- Hmgb1 (high mobility group box 1): treatment, ISO PMID:24371837
- Kdr (kinase insert domain receptor): IEP PMID:17349140 | treatment, IMP PMID:15951738
- Csnk2a2 (casein kinase 2 alpha 2): ISO PMID:16651637
- Serpinf1 (serpin family F member 1): susceptibility, IEP PMID:11916948 | treatment, ISO PMID:21281801
- Dll4 (delta like canonical Notch ligand 4): treatment, IEP PMID:26670826
- Adipoq (adiponectin, C1Q and collagen domain containing): treatment, ISO PMID:19342600
- Ephb4 (EPH receptor B4): treatment, IEP PMID:26670826
- Csnk2b (casein kinase 2 beta): ISO PMID:16651637
- Efnb2 (ephrin B2): IEP PMID:26670826
- Tug1 (taurine up-regulated 1): ameliorates, ISO PMID:35445044
- Casp3 (caspase 3): ameliorates, ISO PMID:35445044
- Tnf (tumor necrosis factor): ISO PMID:15681845; ISO PMID:19342600 | ameliorates, ISO PMID:35445044
- Ptafr (platelet-activating factor receptor): treatment, IMP PMID:12356842
- Mir126a (microRNA 126a): ameliorates, ISO PMID:21586283
- Ccn1 (cellular communication network factor 1): ameliorates, ISO PMID:35445044
- Ccl2 (C-C motif chemokine ligand 2): ISO PMID:16710171 | treatment, IDA PMID:19038868
- Sod1 (superoxide dismutase 1): ISO PMID:16741961
- Amigo2 (adhesion molecule with Ig like domain 2): treatment, ISO PMID:26553931
- Vegfa (vascular endothelial growth factor A): IEP PMID:15303088 | ameliorates, ISO PMID:35445044
- Ntn1 (netrin 1): treatment, IEP PMID:26670826
- Ndp (norrin cystine knot growth factor NDP): treatment, ISO PMID:20053900
- Mobp (myelin-associated oligodendrocyte basic protein): IEP PMID:21350694
- Hif1a (hypoxia inducible factor 1 subunit alpha): ISO PMID:20220049 | ameliorates, ISO PMID:35445044 | treatment, ISO PMID:18087198

Identifier: DOID:9002909
Synonyms: OIP; OIR
Parent terms: is a retinopathy of prematurity
